Phenotype: resistance to cytochalasin B
Species: Schizosaccharomyces pombe
Database: PomBase single-locus phenotype annotations
Description: An increased chemical resistance phenotype observed in the vegetative growth phase of the life cycle in which cells grow in the presence of a higher concentration of cytochalasin B than normal.
Identifier: FYPO:0001499
Synonyms: resistance to cytochalasin B during vegetative growth; resistant to cytochalasin B
Parent terms: is a increased resistance to chemical during vegetative growth

Genes whose perturbation gives this phenotype (3):
- bfr1 (plasma membrane brefeldin A efflux transporter Bfr1): bfr1+ (wild_type, Overexpression, cell growth assay) PMID:9532803; bfr1+ (wild_type, Overexpression, cell growth assay) PMID:7883711
- pap1 (DNA-binding transcription factor, oxidative stress-responsive Pap1/Caf3): pap1+ (wild_type, Overexpression, cell growth assay) PMID:9532803
- rpn11 (proteasome regulatory particle lid subunit RPN11): rpn11+ (wild_type, Overexpression, cell growth assay) PMID:9532803
